# scapuloperoneal spinal muscular atrophy, autosomal dominant

Organism: Homo sapiens
Source: GenCC gene-disease validity submissions

Genes (1):
- TRPV4 (transient receptor potential cation channel subfamily V member 4): moderate (autosomal dominant, Ambry Genetics); supportive (autosomal dominant, Orphanet) PMID:20037587

Identifier: MONDO:0008408
